microRNA set: cytotoxic T cell degranulation (GO:0043316)
Species: Mus musculus
Database: miEAA, GO Annotations indirect mature

microRNAs (9):
mmu-miR-1191a, mmu-miR-291a-5p, mmu-miR-291b-5p, mmu-miR-3087-3p, mmu-miR-3110-5p, mmu-miR-3470b, mmu-miR-511-3p, mmu-miR-5125, mmu-miR-804
